# hsa-miR-205-5p

Organism: Homo sapiens
Source: Harmonizome dataset MiRTarBase microRNA Targets
Set type: microRNA
Association: target gene-microRNA associations from low-throughput or high-throughput microRNA targeting studies
Measurement: association by data aggregation

Genes (22):
- ZEB1 (zinc finger E-box binding homeobox 1)
- SRC (SRC proto-oncogene, non-receptor tyrosine kinase)
- SIGMAR1 (sigma receptor chaperone 1)
- IL24 (interleukin 24)
- DDX5 (DEAD-box helicase 5)
- MED1 (mediator complex subunit 1)
- IL32 (interleukin 32)
- E2F5 (E2F transcription factor 5)
- LRP1 (LDL receptor related protein 1)
- PRKCE (protein kinase C epsilon)
- ZEB2 (zinc finger E-box binding homeobox 2)
- INPPL1 (inositol polyphosphate phosphatase like 1)
- CCN2 (cellular communication network factor 2)
- TP73 (tumor protein p73)
- ERBB3 (erb-b2 receptor tyrosine kinase 3)
- VEGFA (vascular endothelial growth factor A)
- E2F1 (E2F transcription factor 1)
- ERBB2 (erb-b2 receptor tyrosine kinase 2)
- CCN1 (cellular communication network factor 1)
- LAMC1 (laminin subunit gamma 1)
- LRRK2 (leucine rich repeat kinase 2)
- YES1 (YES proto-oncogene 1, Src family tyrosine kinase)

Link: http://mirtarbase.mbc.nctu.edu.tw/php/detail.php?mirtid=MIRT001163
